DIS3L2 (Homo sapiens): relations recorded in MSigDB transcription factor motif sets

DIS3L2 has its expression controlled by CEBPA; GABPA; GABPB2; GCM1; TCF3.